Organism: Homo sapiens
Source: ChEA3 tissue library, heart
Content: genes co-expressed with the factor in samples of this tissue

Co-expressed genes (300):
PHF12, FAM193A, NCOA6, PRPF8, LARP1, BRPF3, HTT, ZCCHC14, ZNF318, ZNF532, RPRD2, KMT2D, ATXN2, SP1, GATAD2B, MTOR, ZNF746, POM121C, MED12, POM121, CTCF, GPATCH8, ANKRD11, XPO7, PIP4K2B,
PHACTR4, CREB3L2, BAZ1B, SYNRG, ARHGEF11, ZSCAN25, CRKL, FOXJ2, TAF4, AMBRA1, HNRNPUL1, CPSF7, RNF34, PHAF1, SAP130, PIK3C2B, RBM33, STK35, YTHDF1, RBSN, EP400, DCAKD, USP7, HEATR6, NUP214,
ZSCAN22, PRDM15, MED1, NUP188, ZXDC, FOXJ3, ATP6V0A2, BRAP, CEP104, THRAP3, RNF4, CASP2, HIF1AN, PIP5K1A, RBM23, SRRM2, ARID1A, FAM120B, RAD54L2, SIMC1, SIN3A, STAU1, UNK, SMC1A, DUSP16,
NCOA5, CREBBP, CSRNP2, KANSL1, ANAPC7, ZNF7, RREB1, RANBP10, NUP98, SNAP29, SNRNP200, PPP1R10, ERC1, VPS39, USP42, DIDO1, SERTAD2, TGFBRAP1, SCAF4, IRS1, SMYD4, PCDHGB7, USP4, RBM28, POLR3C,
NUP153, PAXIP1, POGK, TTI1, CAMSAP1, TERF2, WDR20, SEC16A, CBFA2T2, DROSHA, COPS7B, SOCS7, ARHGAP35, CTNND1, CHD8, BCL9, LUC7L, NOL9, RAI1, POLR2D, ARHGAP32, CHAMP1, DDX51, CLK2, GNAS,
MVB12B, CELF1, PI4KA, EIF2B1, CEP89, TJAP1, DCAF1, NCBP3, POLE, FBXO42, TNRC6C, CTDSP2, ETV3, TBP, DDX55, N4BP1, MIDEAS, CCDC97, KANSL2, OSBP, R3HDM1, WBP11, RNF38, TMBIM6, SEC24B,
TLK2, BCAS3, ZNF362, C12orf43, USP36, MBD1, FARP2, SEPTIN8, ARHGAP44, ZNF16, DCAF5, BRD8, HIPK1, LSM14A, SLC25A44, RFFL, RNF216, PHF21A, IKZF4, AAAS, SECISBP2, AP2B1, TAMM41, DDX42, MTCL2,
MGRN1, SPTAN1, OGG1, SRSF2, CHD2, EMSY, ZFYVE26, PSTK, VAC14, SMG6, DNAH10OS, TRAPPC10, ZNF236, USP22, SETD2, FOXRED2, CDK5RAP2, UBE4B, MZF1, UBIAD1, ZNF587, GDF11, KLHDC4, ECD, ASXL1,
ANAPC5, ZNF134, MED17, HIVEP1, MED14, DHX8, TNPO2, SGPL1, HUWE1, FBXL14, SUDS3, ZDHHC3, GON4L, RNF111, SENP1, MSH5, ZNF516, MRTFB, TTC17, CYP2T1P, TJP1, TTC28, THOC5, KDM6B, ISG20L2,
ATP11A, ZNF207, ZBED4, SPEN, DAG1, PRDM2, TNRC6A, DCAF7, UBTF, FBXO10, BCL7A, FBXL12, ZBTB39, AREL1, CLN6, MSL2, DDX19A, SETD1A, TET3, APPL2, ANKRD17, CYREN, HIP1, MAPK1IP1L, COLGALT2,
MSL1, SMPD4, SON, EXOSC10, ZNF496, SNX5, INPP4A, CSNK2A2, BBS1, POLR3B, RHOA, BCORL1, GCN1, RCOR1, TUBGCP4, NFRKB, LSM12, LUZP1, C1orf226, FNTB, FHIP1B, BAZ2A, PATL1, IPO9, NKIRAS2,
TIMM10B, GBF1, CHAF1B, NSUN4, ATN1, MAP3K12, ZNF445, MASP2, PUM1, PHF2, KCTD15, AFF1, POLR3E, MAT2A, NOS1AP, MTNAP1, UPF3A, SPRED2, EWSR1, HMGXB4, SEC61A2, SUPT7L, SRRM1, GLI3, ARHGAP17

Transcription factor: ZNF592 (zinc finger protein 592)
